Organism: Rattus norvegicus
Source: Reactome, Enrichment Map gene sets
Note: members projected from human orthologs

Genes (48):
Akt1 Arap1 Arhgap35 Bcar1 Btc Cbl Ccnd1 Ccne1 Cdk2 Cdk4 Cdkn1b Crk Dok1 Egf Egfr Elmo1 Elmo2 Erbb2 Erbb3 Erbb4 Ereg Gpnmb Hbegf Hif1a Hras
Khdrbs1 Khdrbs2 Khdrbs3 Kras Lrrk2 Nras Nrg2 Nrg3 Ptk6 Ptpn1 Pxn Rac1 Rasa1 Rhoa Rps27a Sfpq Socs3 Srms Stap2 Stat3 Ubb Ubbl1 Ubc

Pathway: Signaling by Non-Receptor Tyrosine Kinases
Identifier: 10186705
